Kinase: MAST1 (microtubule associated serine/threonine kinase 1)
Species: Homo sapiens
Database: KEA3, STRING library
Content: functional partners from STRING

Associated proteins (2328):
A1BG-AS1, AAK1, AANAT, ABCC8, ABCG4, ACSBG1, ACSL3, ACTA1, ACTA2, ACTB, ACTBL2, ACTC1, ACTG1, ACTG2, ACTL10, ACTL6B, ACTL7A, ACTL7B, ACTL8, ACTL9, ACTR10, ACTR1A, ACTR1B, ACTR3B, ACTRT1,
ACTRT2, ACTRT3, ADA2, ADAR, ADARB2, ADCY1, ADCY10, ADCY2, ADCY3, ADCY4, ADCY5, ADCY6, ADCY7, ADCY8, ADCY9, ADGRA1, ADGRA2, ADGRA3, AEBP2, AFG2A, AGMAT, AK3, AKAP17A, AKT1, ALDH16A1,
ALDH18A1, ALDH1B1, ALDH1L1, ALDH1L2, ALDH4A1, ALDH6A1, ALDH7A1, ALDH8A1, ALDH9A1, AMER2, AMFR, ANGEL1, ANGEL2, ANK1, ANKRD2, ANTXR1, ANTXRL, AP3D1, APBB3, APC2, APEX1, APEX2, APLP1, AREL1, ARF1,
ARF3, ARF4, ARF5, ARF6, ARFGEF1, ARFGEF2, ARHGAP10, ARHGAP11A, ARHGAP11B, ARHGAP26, ARHGAP42, ARHGEF37, ARHGEF38, ARHGEF4, ARHGEF9, ARID5B, ARL1, ARL10, ARL11, ARL13B, ARL14, ARL15, ARL16, ARL17A, ARL17B,
ARL3, ARL4A, ARL4C, ARL4D, ARL5A, ARL5B, ARL5C, ARL6, ARL8A, ARL8B, ARL9, ARPP19, ARPP21, ARRB1, ASB14, ASCC3, ASPM, ASPN, ATAD3C, ATAD5, ATCAY, ATMIN, ATN1, ATP1A3, ATP2B2,
ATP2B3, ATP5F1C, ATP6V1G2, ATR, AURKA, AURKB, B3GLCT, BACE1, BACE2, BAZ2B, BBS4, BCL11A, BCL11B, BCL6, BCL6B, BGN, BIRC6, BLK, BMP2, BMP2K, BMPR1A, BOLA2, BOLA2B, BPTF, BRCA1,
BRCA2, BRD1, BRPF1, BRPF3, BRSK1, BRSK2, BRWD1, BRWD3, BSN, BTBD17, BTG3, BTK, BUB1, BUB1B, BUB1B-PAK6, BUB3, C1GALT1, C1GALT1C1, C1QBP, C2CD5, CA10, CAB39, CAB39L, CABIN1, CABLES1,
CABP1, CACNA1A, CACNA1B, CACNA1C, CACNA1D, CACNA1E, CACNA1F, CACNA1G, CACNA1H, CACNA1I, CACNA1S, CACNG2, CACNG3, CADM2, CALN1, CALY, CAMK2N2, CAMKK1, CAMKV, CAP1, CAP2, CAPS, CAPS2, CAPSL, CASKIN1,
CASP9, CASZ1, CATSPER1, CATSPER2, CATSPER3, CATSPER4, CBLN1, CCK, CCL15, CCL16, CCNA1, CCNA2, CCNB1, CCNB2, CCNB3, CCND1, CCNE1, CCNE2, CCNF, CCNG1, CCNG2, CCNI, CCNI2, CCNJL, CCNO,
CCNP, CCR2, CCT7, CD19, CD274, CD46, CD8A, CDC14A, CDC14B, CDC20, CDC20B, CDC25A, CDC25B, CDC25C, CDC42, CDC5L, CDC6, CDH22, CDK1, CDK14, CDK15, CDK16, CDK17, CDK18, CDK2,
CDK3, CDK4, CDK5R2, CDK6, CDKN1B, CDKN2A, CDKN2AIP, CDKN3, CDT1, CELF3, CELF4, CELF5, CEND1, CENPC, CENPW, CEP350, CEP85L, CFAP251, CFAP44, CHAD, CHADL, CHAF1B, CHD5, CHEK1, CHEK2,
CHGA, CHGB, CHMP2A, CHRNA4, CHRNB2, CIT, CLIP1, CLIP2, CLIP3, CLIP4, CLK1, CLK2, CLK3, CLK4, CLPTM1L, CLU, CLUL1, CLVS2, CNBD2, CNOT2, CNOT3, CNOT6, CNOT6L, CNOT7, CNOT8,
CNOT9, CNPPD1, CNTN2, CNTNAP4, CNTRL, COG1, COG4, COG6, COG7, COG8, COL20A1, COP1, COPZ1, COPZ2, CORO1B, CPAP, CPLANE2, CPLX1, CPLX2, CPN2, CPNE1, CPNE6, CPXM2, CRCP, CREG1,
CRHR1, CSE1L, CSNK1A1, CSNK1D, CSNK1E, CSNK2A1, CSNK2A2, CSNK2A3, CTCF, CTCFL, CTH, CTNNA2, CTNNB1, CTNND2, CTSL, DAAM1, DAAM2, DAB2, DACH2, DAPK2, DAXX, DBNL, DCLK1, DCN, DCTN1,
DCTN4, DDX51, DDX6, DGKB, DICER1, DIRAS1, DIRAS2, DIRAS3, DIS3, DIS3L, DIS3L2, DISP2, DLG1, DLG3, DLG5, DLGAP1, DLGAP3, DMBX1, DMD, DMWD, DNAI2, DNAI4, DNAJC25, DNAJC27, DNAJC6,
DNAJC9, DNASE1, DNM1, DNMBP, DOC2A, DOLK, DOLPP1, DOP1B, DPP6, DPY19L1, DPY19L2, DPY19L3, DPY19L4, DPYSL5, DRC2, DRC5, DRP2, DUSP1, DUSP10, DUSP12, DUSP13B, DUSP14, DUSP15, DUSP16, DUSP18,
DUSP19, DUSP2, DUSP21, DUSP22, DUSP23, DUSP26, DUSP28, DUSP29, DUSP3, DUSP4, DUSP5, DUSP6, DUSP7, DUSP8, DUSP9, DVL1, DYNC1H1, DYNC1I1, DYNC1I2, DYRK1A, DYRK1B, DYRK2, DYRK3, DYRK4, E2F1,
E2F2, E2F3, E2F4, E2F5, E2F6, E4F1, ECM2, EEF1A1, EEF1A2, EFHB, EGF, EGR1, EGR2, EGR3, EGR4, EIF2S1, EIF4E1B, ELAVL2, ELAVL3, ELAVL4, ELF5, ELFN2, ELMOD1, ELN, EML1,
EML2, EML3, EML4, EML5, EML6, ENO2, ENSA, EPHA10, EPHA5, EPHA6, EPHA8, EPM2A, EPS15, EPS15L1, EPYC, ERAS, ERBIN, ESPL1, ESPN, ETS2, EXO1, EXOC3, EXOC6, EXOC8, EZH1,
EZH2, FAH, FAIM2, FAM135A, FAM163B, FANCD2, FBXL16, FBXL19, FBXL7, FBXO17, FBXO42, FBXO5, FBXO8, FBXO9, FBXW7, FCHO1, FCHO2, FEN1, FEZF1, FEZF2, FHDC1, FIZ1, FKBP10, FKBP11, FKBP14,
FKBP15, FKBP1A, FKBP1B, FKBP1C, FKBP2, FKBP3, FKBP4, FKBP5, FKBP6, FKBP7, FKBP8, FKBP9, FKTN, FLT3LG, FMN1, FMN2, FMNL1, FMOD, FOXC1, FOXC2, FOXD1, FOXD2, FOXD3, FOXD4, FOXD4L1,
FOXD4L3, FOXD4L4, FOXD4L5, FOXD4L6, FOXE1, FOXE3, FOXF1, FOXF2, FOXG1, FOXH1, FOXI1, FOXI2, FOXI3, FOXJ1, FOXJ2, FOXJ3, FOXK1, FOXK2, FOXL1, FOXL2, FOXM1, FOXN1, FOXN2, FOXN3, FOXN4,
FOXO1, FOXO3, FOXO4, FOXO6, FOXQ1, FOXR1, FOXR2, FOXS1, FRRS1L, FRY, FRYL, FSAF1, FSTL5, FUS, FZR1, GABBR1, GABBR2, GABRA1, GABRA6, GABRB2, GABRB3, GABRD, GABRG1, GABRG2, GAD2,
GAK, GALNS, GALNT9, GAP43, GAS7, GDAP1L1, GEM, GEMIN5, GFAP, GFI1, GFI1B, GIN1, GIPC3, GLI1, GLI2, GLI3, GLI4, GLIS1, GLIS2, GLIS3, GLTP, GLUL, GMDS, GNAO1, GNB1L,
GNB5, GNG3, GNPNAT1, GOLGA6L9, GOPC, GP1BA, GP1BB, GP5, GP9, GPD1, GPD1L, GPD2, GPM6A, GPN2, GPR12, GPR158, GPR179, GPT, GPT2, GRB2, GRIA1, GRIA2, GRIA4, GRID2IP, GRIK3,
GRIN1, GRINA, GRM5, GRTP1, GSDME, GSK3A, GSK3B, GTF3A, GTPBP10, GUCY1A1, GUCY1A2, GUCY1B1, GUCY2C, GUCY2D, GUCY2F, GUK1, GZF1, H1-0, H1-1, H1-10, H1-2, H1-3, H1-4, H1-5, H1-6,
H1-8, H2AZ1, H2AZ2, HACD1, HACD2, HACD3, HACD4, HACE1, HACL2, HAPLN2, HARBI1, HAS1, HAS2, HAS3, HDAC5, HDAC9, HECTD3, HECW1, HELZ2, HES2, HFM1, HIC1, HIC2, HIF1A, HINT1,
HIPK1, HIPK2, HIPK3, HIPK4, HIVEP1, HIVEP2, HIVEP3, HMGCLL1, HNRNPL, HP1BP3, HPCA, HPCAL4, HRAS, HRH3, HSF1, HSF2, HSF4, HSFX1, HSFX2, HSP90AA1, HSP90AB1, HSP90B1, HSPD1, HTR5A, HUNK,
HUWE1, ICMT, IFT122, IFT80, IFTAP, IGBP1, IGDCC3, IGF1, IGFALS, IGSF10, IKZF1, IKZF2, IKZF3, IKZF4, IKZF5, IL4, IL5, INF2, INS, IP6K1, IP6K2, IP6K3, IPMK, IQCB1, IQGAP1,
IQGAP2, IQGAP3, IQSEC3, IRAK2, IRS1, ISCU, ISLR, ISLR2, ITGA2B, ITGAE, JADE2, JAKMIP2, JARID2, JPH3, JPH4, KCNA1, KCNAB1, KCNAB2, KCNAB3, KCNC1, KCNC2, KCNJ4, KCNJ9, KCNK9, KCNN1,
KCNQ2, KDM2A, KDM2B, KDM4A, KDM4B, KDM4C, KDM4D, KDM4E, KDM5A, KDM5B, KDM5C, KDM6A, KDM6B, KERA, KHDRBS3, KIAA1586, KIF11, KIF19, KIF1A, KIF1B, KIF20A, KIF20B, KIF23, KIF5A, KIF5C,
KIT, KLF1, KLF10, KLF11, KLF12, KLF13, KLF14, KLF15, KLF16, KLF17, KLF2, KLF3, KLF4, KLF5, KLF6, KLF7, KLF8, KLF9, KLHDC9, KLHL10, KLHL24, KLHL29, KRABD1, KRABD4, KRABD5,
KRAS, KSR2, KY, LAMP5, LATS1, LATS2, LDLRAP1, LEKR1, LENG8, LEPR, LGALS3, LGR4, LGR5, LGR6, LGSN, LHFPL4, LIMA1, LIMK1, LIN7B, LIN7C, LINGO1, LINGO2, LINGO3, LINGO4, LMF2,
LMO7, LONRF2, LPCAT1, LPIN1, LPIN2, LPIN3, LRCH1, LRFN1, LRFN2, LRFN3, LRFN4, LRFN5, LRG1, LRIG3, LRIT1, LRIT2, LRIT3, LRR1, LRRC1, LRRC10, LRRC10B, LRRC15, LRRC17, LRRC18, LRRC19,
LRRC2, LRRC24, LRRC26, LRRC27, LRRC28, LRRC30, LRRC32, LRRC37A, LRRC37A2, LRRC37A3, LRRC38, LRRC39, LRRC3B, LRRC4, LRRC49, LRRC4B, LRRC4C, LRRC52, LRRC53, LRRC55, LRRC57, LRRC58, LRRC63, LRRC66, LRRC69,
LRRC7, LRRC70, LRRC8A, LRRC8B, LRRC8C, LRRC8D, LRRC8E, LRRD1, LRRIQ4, LRRK1, LRRK2, LRRN1, LRRN2, LRRN3, LRRN4, LRRTM1, LRRTM2, LRRTM3, LRRTM4, LRSAM1, LRTM1, LRTM2, LRWD1, LSM4, LUM,
LURAP1, LY6H, MAD2L1, MAF1, MAG, MAGI1, MAGI2, MAGI3, MAK, MAP2K1, MAP3K1, MAP3K10, MAP3K12, MAP3K13, MAP3K14, MAP3K19, MAP3K2, MAP3K3, MAP3K8, MAP3K9, MAP4K1, MAP4K2, MAP4K3, MAP4K5, MAPK1,
MAPK10, MAPK13, MAPK4, MAPK8, MAPK8IP2, MAPK9, MAPKAP1, MAPRE1, MAPRE2, MAPRE3, MAPT, MARF1, MARK2, MAZ, MCM10, MCM4, MCM5, MCM7, MECOM, MED13, MED13L, MELK, MFF, MFHAS1, MGARP,
MGAT3, MICAL2, MICAL3, MLH1, MMD2, MOB1A, MOB1B, MOB2, MOB3A, MOB3B, MOB3C, MOGS, MON2, MPP2, MPP3, MPPE1, MRAS, MRPS14, MSH2, MT3, MTF1, MTG2, MTOR, MUC13, MXRA5,
MXRA7, MYBBP1A, MYC, MYD88, MYH1, MYH10, MYH11, MYH13, MYH14, MYH15, MYH2, MYH3, MYH4, MYH6, MYH7, MYH7B, MYH8, MYH9, MYNN, MYO10, MYO15A, MYO16, MYO18A, MYO18B, MYO19,
MYO1A, MYO1B, MYO1C, MYO1D, MYO1E, MYO1F, MYO1G, MYO1H, MYO3A, MYO3B, MYO5A, MYO5B, MYO5C, MYO6, MYO7A, MYO7B, MYO9A, MYO9B, MYSM1, MYT1, MYT1L, MZF1, NACC1, NACC2, NALCN,
NCAN, NCAPG2, NCAPH2, NCKIPSD, NCOR2, NDUFAF2, NECAB2, NEDD4, NEFM, NEK2, NEK9, NELFE, NEUROD6, NF1, NGB, NHERF1, NHERF2, NIM1K, NIN, NINJ1, NKRF, NLRP10, NME8, NMNAT2, NOCT,
NOP53, NOTCH1, NPR1, NPR2, NPR3, NRAS, NRIP3, NRROS, NRXN1, NRXN2, NRXN3, NSD1, NSD2, NSD3, NTRK2, NTRK3, NTSR2, NUP62, NUP62CL, NWD1, NWD2, NXPH1, NYAP1, OGN, OLFM3,
OLIG2, OLIG3, OMD, OMG, OPALIN, OPCML, OPHN1, OPTC, ORC1, ORC2, ORC4, OSBP, OSBP2, OSR1, OSR2, OXSR1, PABPC1L2B, PAK1, PAK2, PAK3, PAK4, PAK5, PALS2, PANK4, PARD6B,
PARD6G, PARK7, PARS2, PASK, PATZ1, PBK, PCLO, PDCD11, PDE10A, PDE11A, PDE12, PDE2A, PDE4A, PDE4B, PDE4C, PDE4D, PDE5A, PDE6A, PDE6B, PDE6C, PDE7A, PDE7B, PDE9A, PDGFA, PDGFRA,
PDHX, PDIA2, PDPK1, PDZD7, PEG10, PEG3, PEX5L, PGAP1, PGBD1, PGBD2, PGBD5, PGK1, PHF21B, PHIP, PHLDB2, PHLPP1, PHLPP2, PHYHIP, PI3, PI4KA, PI4KB, PIDD1, PIF1, PIGK, PIGO,
PIGQ, PIK3C2A, PIK3C2B, PIK3C2G, PIK3C3, PIK3CA, PIK3CB, PIK3CD, PIK3CG, PIK3R1, PIK3R3, PIK3R4, PIM1, PIM2, PIM3, PINK1, PITPNM3, PKDCC, PKMYT1, PLAG1, PLAGL1, PLAGL2, PLBD1, PLCG1, PLCH2,
PLEKHA8, PLEKHH3, PLK1, PLK2, PLK3, PLK4, PLK5, PLS1, PLSCR1, PLXNB2, PNPLA6, PNPLA7, PNPLA8, PODN, PODNL1, POGZ, POLA1, POLB, POSTN, POTEB2, POTEC, POTED, POTEE, POTEF, POTEG,
POTEH, POTEI, POTEJ, POTEM, PPARG, PPAT, PPEF1, PPEF2, PPP1CA, PPP1CB, PPP1CC, PPP1R37, PPP2CA, PPP2CB, PPP2R2A, PPP2R2B, PPP2R2C, PPP2R2D, PPP3CA, PPP3CB, PPP3CC, PPP4C, PPP5C, PPP5D1P, PPP6C,
PPP6R1, PRC1, PRDM10, PRDM13, PRDM14, PRDM15, PRDM16, PRDM4, PRDM5, PRDM6, PRDM8, PRDM9, PRDX1, PRELP, PREX1, PREX2, PRKAA1, PRKAA2, PRKAB1, PRKAB2, PRKACA, PRKACB, PRKACG, PRKAG1, PRKAG2,
PRKAG3, PRKAR1A, PRKAR1B, PRKAR2A, PRKAR2B, PRKCG, PRKCZ, PRKDC, PRKG1, PRKG2, PRKX, PRMT5, PRMT8, PRP4K, PRRT2, PRRT3, PRSS36, PRSS53, PSD, PSD2, PSG6, PSMD9, PSTPIP1, PSTPIP2, PTEN,
PTGR2, PTK2, PTK7, PTPDC1, PTPN4, PTPN5, PUM1, PUM2, QRICH1, RAB11A, RAB11B, RAB12, RAB14, RAB25, RAB2A, RAB2B, RAB39A, RAB39B, RAB3A, RAB42, RAB4A, RAB4B, RAB6B, RABL2A, RABL2B,
RAC1, RAC2, RAC3, RAD50, RAD51, RAD54B, RAD54L, RAD9A, RADIL, RAG1, RALA, RALB, RALGPS1, RALGPS2, RAP1A, RAP1B, RAP1GDS1, RAP2A, RAP2B, RAP2C, RAPGEF1, RARA, RASD1, RASD2, RASGEF1B,
RASGRF1, RASGRF2, RASGRP1, RASGRP2, RASGRP3, RASGRP4, RASIP1, RASL10A, RASL10B, RASL11A, RASL11B, RASL12, RBAK, RBFOX1, RBFOX3, RBM24, RBM25, RBM43, RBM8A, REEP4, REM1, REM2, REPIN1, RERG, RERGL,
REST, RGS16, RGS4, RGS8, RHEB, RHEBL1, RHOA, RHOB, RHOBTB1, RHOBTB2, RHOBTB3, RHOC, RHOD, RHOF, RHOG, RHOH, RHOJ, RHOQ, RHOT1, RHOT2, RHOU, RHOV, RHPN1, RICTOR, RIMS1,
RIMS2, RIMS3, RIMS4, RIPK4, RIT1, RIT2, RLF, RNASE3, RNASEL, RND1, RND2, RND3, RNF145, RNF20, RNF40, RNF41, RNF8, RNFT2, ROS1, RPH3A, RPL15, RPL39, RPS6KA2, RPS6KB1, RPS6KB2,
RPTOR, RRAD, RRAS, RRAS2, RREB1, RTN4R, RTN4RL1, RTN4RL2, RTRAF, RUNDC3A, RUNX3, RXFP1, RXFP2, S100A11, S100A12, S100A3, S100B, S100P, S1PR2, SALL3, SASS6, SAT1, SAT2, SATL1, SBF1,
SCAF1, SCAMP3, SCAND1, SCAND3, SCD5, SCG3, SCGB2B2, SCGN, SCN10A, SCN11A, SCN1A, SCN2A, SCN3A, SCN3B, SCN4A, SCN5A, SCN7A, SCN8A, SCN9A, SCP2, SCRIB, SCRT1, SCRT2, SDF2, SDF2L1,
SEMA5B, SEMA6B, SEMA6C, SENP6, SEPTIN1, SEPTIN10, SEPTIN11, SEPTIN12, SEPTIN14, SEPTIN2, SEPTIN3, SEPTIN4, SEPTIN5, SEPTIN6, SEPTIN7, SEPTIN8, SEPTIN9, SEZ6, SEZ6L, SF1, SFN, SGIP1, SGK1, SGK2, SGK3,
SGPL1, SGSM1, SH3GL2, SH3PXD2A, SH3PXD2B, SHC1, SHISA7, SHOC2, SIRT6, SIRT7, SKP1, SLC12A5, SLC17A1, SLC17A2, SLC17A6, SLC17A7, SLC24A2, SLC25A3, SLC2A10, SLC2A12, SLC2A13, SLC2A6, SLC2A8, SLC32A1, SLC33A1,
SLC33A2, SLC35B2, SLC6A1, SLC6A15, SLC6A4, SLC6A7, SLC7A14, SLC8A2, SLCO1B1, SLCO1B3, SLCO1B7, SLCO1C1, SLIT1, SLITRK1, SLITRK3, SLMAP, SMARCA2, SMARCA4, SMARCAL1, SMARCC1, SMARCC2, SMC2, SMC5, SMG1, SNAP25,
SNAP91, SNCB, SNTA1, SNTB1, SNTB2, SOD2, SOS1, SOS2, SOX2, SP1, SP2, SP3, SP4, SP5, SP6, SP7, SP8, SP9, SPAG5, SPART, SPATA13, SPTBN1, SPTBN4, SRC, SRGAP3,
SRP9, SRSF3, SRSF7, SSH1, SSH2, SSH3, ST3GAL1, ST8SIA3, STK11, STK24, STK25, STK26, STK3, STK32A, STK32B, STK32C, STK4, STK40, STMN2, STMN4, STRN, STRN3, STRN4, STX11, STX16,
STX19, STX1A, STX1B, STX2, STX3, STX4, STYX, STYXL1, STYXL2, SUCLG1, SULT4A1, SVOP, SYN1, SYN2, SYN3, SYNE2, SYNJ2BP, SYNPR, SYNRG, SYP, SYT1, SYT4, SYT5, TAF5, TAF5L,
TAF7, TAF7L, TAGLN3, TBC1D2, TBC1D2B, TBC1D30, TBC1D31, TBL1X, TBL1XR1, TBL2, TBP, TBPL2, TCEAL6, TDRD9, TECR, TEN1-CDK3, TEP1, TESK2, TEX2, TGFBI, TGFBR1, THADA, THAP1, TIAM1, TIAM2,
TIMM22, TLCD3B, TMEM130, TMEM145, TMEM151A, TMEM151B, TMEM245, TMEM250, TMEM59L, TMF1, TNFSF10, TNPO1, TNPO2, TNS1, TNS2, TNS3, TNS4, TOP2A, TOP2B, TP53, TP53INP1, TPBG, TPBGL, TPCN1, TPCN2,
TPR, TPTE, TPTE2, TRAF3IP3, TRAF6, TRAP1, TRIB1, TRIB2, TRIB3, TRIL, TRIM23, TRIM5, TRMT1, TRMT1L, TRRAP, TSKU, TSPAN4, TSPAN5, TSPOAP1, TSSK1B, TSSK2, TSSK3, TSSK4, TSSK6, TTBK1,
TTC12, TTC9B, TTK, TTYH1, TUB, TUBB4A, TULP3, TYRO3, UBE2E3, UBE2K, UBE2L3, UHMK1, UNC13A, UNG, UPK2, UROD, USF1, USF2, USP20, USP32, USP33, USP6, USP7, UTP25, UTRN,
VASN, VCX, VCX2, VCX3A, VCX3B, VEGFA, VEZF1, VPS13C, VPS13D, VRK1, VRK2, VRK3, VSTM2A, VSTM2B, VWA1, WDFY1, WDFY2, WDR13, WDR17, WDR18, WDR20, WDR33, WDR37, WDR38, WDR45B,
WDR59, WDR64, WDR77, WEE1, WEE2, WFDC1, WIPF3, WIZ, WT1, XKR7, XRRA1, YARS1, YWHAB, YWHAE, YWHAG, YWHAH, YWHAQ, YWHAZ, YY1, YY2, ZBTB1, ZBTB10, ZBTB11, ZBTB12, ZBTB14,
ZBTB16, ZBTB17, ZBTB18, ZBTB2, ZBTB20, ZBTB21, ZBTB22, ZBTB24, ZBTB25, ZBTB26, ZBTB3, ZBTB32, ZBTB33, ZBTB34, ZBTB35, ZBTB37, ZBTB38, ZBTB39, ZBTB4, ZBTB40, ZBTB41, ZBTB42, ZBTB43, ZBTB44, ZBTB45,
ZBTB46, ZBTB47, ZBTB48, ZBTB49, ZBTB5, ZBTB6, ZBTB7A, ZBTB7B, ZBTB7C, ZBTB8A, ZBTB8B, ZBTB9, ZDHHC22, ZFAT, ZFP1, ZFP14, ZFP2, ZFP28, ZFP3, ZFP30, ZFP36, ZFP36L1, ZFP36L2, ZFP37, ZFP42,
ZFP57, ZFP62, ZFP64, ZFP69, ZFP69B, ZFP82, ZFP90, ZFP91, ZFP92, ZFPM1, ZFPM2, ZFX, ZIC1, ZIC2, ZIC3, ZIC4, ZIC5, ZIK1, ZIM2, ZIM3, ZKSCAN1, ZKSCAN2, ZKSCAN3, ZKSCAN4, ZKSCAN5,
ZKSCAN7, ZKSCAN8, ZMYM2, ZMYM3, ZNF10, ZNF100, ZNF101, ZNF106, ZNF107, ZNF112, ZNF114, ZNF117, ZNF12, ZNF121, ZNF124, ZNF132, ZNF133, ZNF134, ZNF135, ZNF136, ZNF138, ZNF14, ZNF140, ZNF141, ZNF142,
ZNF143, ZNF146, ZNF148, ZNF154, ZNF155, ZNF157, ZNF16, ZNF160, ZNF165, ZNF169, ZNF17, ZNF174, ZNF175, ZNF177, ZNF18, ZNF180, ZNF181, ZNF182, ZNF184, ZNF189, ZNF19, ZNF195, ZNF197, ZNF2, ZNF20,
ZNF200, ZNF202, ZNF205, ZNF208, ZNF211, ZNF212, ZNF213, ZNF214, ZNF215, ZNF217, ZNF219, ZNF22, ZNF221, ZNF222, ZNF223, ZNF224, ZNF225, ZNF226, ZNF227, ZNF229, ZNF23, ZNF230, ZNF232, ZNF233, ZNF234,
ZNF235, ZNF236, ZNF239, ZNF24, ZNF248, ZNF25, ZNF250, ZNF251, ZNF253, ZNF254, ZNF256, ZNF257, ZNF26, ZNF260, ZNF263, ZNF264, ZNF266, ZNF267, ZNF268, ZNF273, ZNF274, ZNF275, ZNF276, ZNF28, ZNF280A,
ZNF280B, ZNF280C, ZNF280D, ZNF281, ZNF282, ZNF283, ZNF284, ZNF285, ZNF286B, ZNF287, ZNF292, ZNF296, ZNF3, ZNF30, ZNF300, ZNF302, ZNF304, ZNF311, ZNF316, ZNF317, ZNF319, ZNF32, ZNF320, ZNF321P, ZNF322,
ZNF324, ZNF324B, ZNF329, ZNF331, ZNF333, ZNF334, ZNF335, ZNF337, ZNF33A, ZNF33B, ZNF34, ZNF341, ZNF343, ZNF345, ZNF347, ZNF35, ZNF350, ZNF354A, ZNF354B, ZNF354C, ZNF358, ZNF362, ZNF366, ZNF367, ZNF37A,
ZNF382, ZNF383, ZNF384, ZNF391, ZNF394, ZNF396, ZNF397, ZNF398, ZNF404, ZNF407, ZNF408, ZNF41, ZNF410, ZNF414, ZNF415, ZNF416, ZNF417, ZNF418, ZNF419, ZNF420, ZNF423, ZNF425, ZNF426, ZNF429, ZNF43,
ZNF430, ZNF431, ZNF432, ZNF433, ZNF436, ZNF438, ZNF439, ZNF44, ZNF440, ZNF441, ZNF442, ZNF443, ZNF444, ZNF445, ZNF446, ZNF449, ZNF45, ZNF451, ZNF454, ZNF460, ZNF461, ZNF462, ZNF467, ZNF468, ZNF469,
ZNF470, ZNF471, ZNF473, ZNF479, ZNF48, ZNF480, ZNF483, ZNF484, ZNF485, ZNF486, ZNF487, ZNF488, ZNF490, ZNF491, ZNF492, ZNF493, ZNF496, ZNF497, ZNF500, ZNF501, ZNF502, ZNF506, ZNF507, ZNF510, ZNF512,
ZNF512B, ZNF513, ZNF514, ZNF516, ZNF517, ZNF518A, ZNF518B, ZNF519, ZNF521, ZNF524, ZNF525, ZNF526, ZNF527, ZNF528, ZNF529, ZNF530, ZNF532, ZNF534, ZNF536, ZNF540, ZNF541, ZNF543, ZNF544, ZNF546, ZNF547,
ZNF548, ZNF549, ZNF550, ZNF551, ZNF552, ZNF554, ZNF555, ZNF556, ZNF557, ZNF558, ZNF559, ZNF560, ZNF561, ZNF562, ZNF563, ZNF564, ZNF565, ZNF566, ZNF567, ZNF568, ZNF569, ZNF57, ZNF570, ZNF571, ZNF572,
ZNF573, ZNF574, ZNF575, ZNF576, ZNF577, ZNF578, ZNF579, ZNF580, ZNF581, ZNF582, ZNF583, ZNF584, ZNF585A, ZNF585B, ZNF586, ZNF587, ZNF587B, ZNF589, ZNF592, ZNF594, ZNF595, ZNF596, ZNF597, ZNF599, ZNF600,
ZNF605, ZNF606, ZNF607, ZNF610, ZNF611, ZNF613, ZNF614, ZNF615, ZNF616, ZNF618, ZNF619, ZNF620, ZNF621, ZNF623, ZNF624, ZNF625, ZNF626, ZNF627, ZNF628, ZNF629, ZNF630, ZNF639, ZNF641, ZNF644, ZNF646,
ZNF648, ZNF649, ZNF652, ZNF653, ZNF654, ZNF655, ZNF658, ZNF66, ZNF660, ZNF662, ZNF664, ZNF665, ZNF667, ZNF668, ZNF669, ZNF670, ZNF671, ZNF672, ZNF674, ZNF675, ZNF676, ZNF677, ZNF678, ZNF679, ZNF680,
ZNF681, ZNF682, ZNF684, ZNF687, ZNF688, ZNF689, ZNF69, ZNF691, ZNF692, ZNF695, ZNF696, ZNF697, ZNF699, ZNF7, ZNF70, ZNF700, ZNF701, ZNF705A, ZNF705B, ZNF705D, ZNF705G, ZNF707, ZNF708, ZNF71, ZNF710,
ZNF711, ZNF713, ZNF714, ZNF716, ZNF717, ZNF718, ZNF721, ZNF724, ZNF726, ZNF727, ZNF728, ZNF729, ZNF730, ZNF732, ZNF735, ZNF736, ZNF737, ZNF738, ZNF74, ZNF740, ZNF746, ZNF747, ZNF749, ZNF75A, ZNF75D,
ZNF76, ZNF761, ZNF764, ZNF765, ZNF766, ZNF768, ZNF77, ZNF770, ZNF771, ZNF772, ZNF773, ZNF774, ZNF775, ZNF776, ZNF777, ZNF778, ZNF780A, ZNF780B, ZNF781, ZNF782, ZNF783, ZNF784, ZNF785, ZNF786, ZNF787,
ZNF788P, ZNF789, ZNF79, ZNF790, ZNF791, ZNF792, ZNF793, ZNF799, ZNF8, ZNF80, ZNF800, ZNF805, ZNF808, ZNF81, ZNF812P, ZNF813, ZNF814, ZNF816, ZNF821, ZNF823, ZNF827, ZNF829, ZNF83, ZNF831, ZNF835,
ZNF836, ZNF837, ZNF84, ZNF841, ZNF843, ZNF844, ZNF845, ZNF846, ZNF85, ZNF850, ZNF852, ZNF853, ZNF860, ZNF862, ZNF865, ZNF875, ZNF878, ZNF879, ZNF880, ZNF891, ZNF90, ZNF91, ZNF92, ZNF93, ZNF98,
ZNF99, ZPR1, ZRANB3, ZSCAN1, ZSCAN10, ZSCAN12, ZSCAN16, ZSCAN18, ZSCAN2, ZSCAN20, ZSCAN21, ZSCAN22, ZSCAN23, ZSCAN25, ZSCAN26, ZSCAN29, ZSCAN30, ZSCAN31, ZSCAN32, ZSCAN4, ZSCAN5A, ZSCAN5B, ZSCAN5C, ZSCAN5DP, ZSCAN9,
ZXDA, ZXDB, ZXDC
